L-gulonolactone oxidase activity
Arabidopsis thaliana, Gene Ontology annotations

Catalysis of the reaction: L-gulono-1,4-lactone + O2 = L-xylo-hex-3-ulonolactone + H2O2.

Identifier: GO:0050105
Parent terms: is a oxidoreductase activity, acting on the CH-OH group of donors, oxygen as acceptor
Aspect: molecular function
Evidence codes: IEA electronic annotation; IMP mutant phenotype

Genes annotated directly (3):
- GulLO3 (D-arabinono-1,4-lactone oxidase family protein): enables, IMP PMID:20622436; IEA
- GulLO2 (D-arabinono-1,4-lactone oxidase family protein): enables, IMP PMID:20622436; IEA
- GulLO5 (D-arabinono-1,4-lactone oxidase family protein): enables, IMP PMID:20622436; IEA

Genes annotated directly: enables, IEA (4):
GulLO1, GulLO4, GulLO6, GulLO7
